microRNA set: phosphatidylinositol-5-phosphate binding (GO:0010314)
Species: Mus musculus
Database: miEAA, GO Annotations indirect mature

microRNAs (43):
mmu-miR-465a-5p, mmu-miR-742-3p, mmu-miR-222-3p, mmu-miR-1903, mmu-miR-221-3p, mmu-miR-758-3p, mmu-miR-590-3p, mmu-miR-509-5p, mmu-miR-1931, mmu-let-7b-5p, mmu-miR-465c-5p, mmu-miR-3065-5p, mmu-miR-1896, mmu-miR-124-3p, mmu-miR-880-3p, mmu-miR-3064-5p, mmu-miR-204-5p, mmu-miR-190a-5p, mmu-miR-3087-3p, mmu-miR-149-5p, mmu-miR-3085-3p, mmu-miR-1928, mmu-miR-3473c, mmu-miR-425-5p, mmu-miR-211-5p,
mmu-miR-340-5p, mmu-miR-693-5p, mmu-miR-24-3p, mmu-miR-129-1-3p, mmu-miR-129-2-3p, mmu-miR-26a-5p, mmu-miR-3470b, mmu-miR-376c-3p, mmu-miR-3961, mmu-miR-343, mmu-miR-223-3p, mmu-miR-15a-5p, mmu-miR-136-5p, mmu-miR-129-5p, mmu-miR-3064-3p, mmu-miR-9-5p, mmu-miR-203-3p, mmu-miR-465b-5p
